Organism: Homo sapiens
Source: Probes & Drugs

Targets (7):
- NPSR1 (neuropeptide S receptor 1): biochemical pActivity 4.7
- HPGD (15-hydroxyprostaglandin dehydrogenase): biochemical pActivity 4.5
- AMPC: biochemical pActivity 4.0
- KDM4E (lysine demethylase 4E): biochemical pActivity 4.45
- MEN1 (menin 1): biochemical pActivity 4.4
- ALDH1A1 (aldehyde dehydrogenase 1 family member A1): biochemical pActivity 4.4
- KMT2A (lysine methyltransferase 2A): biochemical pActivity 4.4

Compound: WAY-274012
